# exocrine pancreatic insufficiency

Organism: Rattus norvegicus
Source: Alliance of Genome Resources disease annotations
Evidence codes: IEA electronic annotation; IEP expression pattern

A pancreas disease that is characterized by the inability of the exocrine pancreas to produce and secrete an adequate amount of digestive enzymes into the small intestine.

Associated genes (5):
- Si (sucrase-isomaltase): marker, IEP PMID:3114740
- Cftr (CF transmembrane conductance regulator): implicated via orthology, IEA based on CFTR (Hsa)
- Cox4i2 (cytochrome c oxidase subunit 4i2): implicated via orthology, IEA based on COX4I2 (Hsa)
- Slc6a14 (solute carrier family 6 member 14): implicated via orthology, IEA based on SLC6A14 (Hsa)
- Slc9a3 (solute carrier family 9 member A3): implicated via orthology, IEA based on SLC9A3 (Hsa)

Further genes annotated to more specific terms (9):
Efl1 Eif6 Eif6-ps1 Pes1 Rpl3 Sbds Serpini2 Srp54a Ubr1

Identifier: DOID:13316
Synonyms: EPI; exocrine pancreatic insufficiencies; pancreatic insufficiencies; pancreatic insufficiency
Parent terms: is a pancreas disease
Child terms with annotated genes: Shwachman-Diamond syndrome (8); Johanson-Blizzard syndrome (1)
